ArfGAPs
Homo sapiens, HGNC gene groups

The ArfGAPs are GTPase activating proteins for the ARF (ADP-ribosylation factor) GTPases. References: PMID:18809720.

Identifier: HGNC group 395

Members (33):
- ACAP1 (ArfGAP with coiled-coil, ankyrin repeat and PH domains 1)
- ACAP2 (ArfGAP with coiled-coil, ankyrin repeat and PH domains 2)
- ACAP3 (ArfGAP with coiled-coil, ankyrin repeat and PH domains 3)
- ADAP1 (ArfGAP with dual PH domains 1)
- ADAP2 (ArfGAP with dual PH domains 2)
- AGAP1 (ArfGAP with GTPase domain, ankyrin repeat and PH domain 1)
- AGAP10P (ArfGAP with GTPase domain, ankyrin repeat and PH domain 10, pseudogene)
- AGAP11 (ArfGAP with GTPase domain, ankyrin repeat and PH domain 11)
- AGAP12P (ArfGAP with GTPase domain, ankyrin repeat and PH domain 12, pseudogene)
- AGAP13P (ArfGAP with GTPase domain, ankyrin repeat and PH domain 13, pseudogene)
- AGAP14P (ArfGAP with GTPase domain, ankyrin repeat and PH domain 14, pseudogene)
- AGAP2 (ArfGAP with GTPase domain, ankyrin repeat and PH domain 2)
- AGAP3 (ArfGAP with GTPase domain, ankyrin repeat and PH domain 3)
- AGAP4 (ArfGAP with GTPase domain, ankyrin repeat and PH domain 4)
- AGAP5 (ArfGAP with GTPase domain, ankyrin repeat and PH domain 5)
- AGAP6 (ArfGAP with GTPase domain, ankyrin repeat and PH domain 6)
- AGAP7P (ArfGAP with GTPase domain, ankyrin repeat and PH domain 7, pseudogene)
- AGAP9 (ArfGAP with GTPase domain, ankyrin repeat and PH domain 9)
- AGFG1 (ArfGAP with FG repeats 1)
- AGFG2 (ArfGAP with FG repeats 2)
- ARAP1 (ArfGAP with RhoGAP domain, ankyrin repeat and PH domain 1)
- ARAP2 (ArfGAP with RhoGAP domain, ankyrin repeat and PH domain 2)
- ARAP3 (ArfGAP with RhoGAP domain, ankyrin repeat and PH domain 3)
- ARFGAP1 (ARF GTPase activating protein 1)
- ARFGAP2 (ARF GTPase activating protein 2)
- ARFGAP3 (ARF GTPase activating protein 3)
- ASAP1 (ArfGAP with SH3 domain, ankyrin repeat and PH domain 1)
- ASAP2 (ArfGAP with SH3 domain, ankyrin repeat and PH domain 2)
- ASAP3 (ArfGAP with SH3 domain, ankyrin repeat and PH domain 3)
- GIT1 (GIT ArfGAP 1)
- GIT2 (GIT ArfGAP 2)
- SMAP1 (small ArfGAP 1)
- SMAP2 (small ArfGAP2)
